Organism: Homo sapiens
Source: Enrichr library BioPlex 2017
Set type: proteins that physically interact with the named protein or belong to its complex
Resource: http://bioplex.hms.harvard.edu/

Genes (31):
ZC3H3, NPM1, SART3, NIFK, STAU1, FGF8, RPL37A, ZNF2, NOL12, RPL28, RBM4, ZNF512, GPATCH4, RPL30, BHLHA15, PLEKHO1, H1-4, WDR46, ZBTB48, ZC3HAV1, RPL14, PPAN, MAK16, MACROH2A2, CNBP,
PRR11, PDGFB, RPL18, RPS14, RPL18A, RBM34

Gene set: PPAN-P2RY11
